Organism: Candida parapsilosis CDC317
Source: Gene Ontology annotations
Aspect: cellular component
Evidence codes: IEA electronic annotation

Genes annotated directly (3):
- CPAR2_603580 (uncharacterized protein): part of, IEA
- APM4 (Apm4p): part of, IEA
- APM1 (Apm1p): part of, IEA

GO term: clathrin adaptor complex
A membrane coat adaptor complex that links clathrin to a membrane.
Identifier: GO:0030131
Parent terms: is a AP-type membrane coat adaptor complex; part of clathrin coat
